# GO0032590 dendrite membrane

Organism: Rattus norvegicus
Source: miEAA, miRWalk GO mature

microRNAs (1):
rno-miR-92a-3p
